Organism: Homo sapiens
Source: Enrichr library Virus-Host PPI P-HIPSTer 2020
Set type: human proteins that interact, or are predicted to interact, with a virus or viral protein
Resource: http://phipster.org/

Genes (18):
- APP (amyloid beta precursor protein)
- ATM (ATM serine/threonine kinase)
- B2M (beta-2-microglobulin)
- BAG3 (BAG cochaperone 3)
- DNAL4 (dynein axonemal light chain 4)
- DYNLL1 (dynein light chain LC8-type 1)
- DYNLL2 (dynein light chain LC8-type 2)
- GRB2 (growth factor receptor bound protein 2)
- SFN (stratifin)
- SRC (SRC proto-oncogene, non-receptor tyrosine kinase)
- STAT1 (signal transducer and activator of transcription 1)
- STAT3 (signal transducer and activator of transcription 3)
- YWHAB (tyrosine 3-monooxygenase/tryptophan 5-monooxygenase activation protein beta)
- YWHAE (tyrosine 3-monooxygenase/tryptophan 5-monooxygenase activation protein epsilon)
- YWHAG (tyrosine 3-monooxygenase/tryptophan 5-monooxygenase activation protein gamma)
- YWHAH (tyrosine 3-monooxygenase/tryptophan 5-monooxygenase activation protein eta)
- YWHAQ (tyrosine 3-monooxygenase/tryptophan 5-monooxygenase activation protein theta)
- YWHAZ (tyrosine 3-monooxygenase/tryptophan 5-monooxygenase activation protein zeta)

Gene set: Human betaherpesvirus 5 regulatory protein IE1 (gene: UL123)
